microRNA set: ERBB3:ERBB2 complex (GO:0038143)
Species: Homo sapiens
Database: miEAA, GO Annotations indirect mature

microRNAs (104):
- hsa-miR-7109-3p
- hsa-miR-193a-3p
- hsa-miR-4677-5p
- hsa-miR-6072
- hsa-miR-6887-5p
- hsa-miR-146a-3p
- hsa-miR-130b-3p
- hsa-miR-133a-3p
- hsa-miR-375-3p
- hsa-miR-143-3p
- hsa-miR-3622b-5p
- hsa-miR-4680-3p
- hsa-miR-486-3p
- hsa-miR-24-3p
- hsa-miR-7845-5p
- hsa-miR-4270
- hsa-miR-597-5p
- hsa-miR-211-3p
- hsa-miR-326
- hsa-miR-7156-5p
- hsa-miR-592
- hsa-miR-4506
- hsa-miR-498-5p
- hsa-miR-3679-3p
- hsa-miR-8063
- hsa-miR-134-5p
- hsa-miR-6795-5p
- hsa-miR-552-3p
- hsa-miR-6832-5p
- hsa-miR-34a-5p
- hsa-miR-4328
- hsa-miR-22-3p
- hsa-miR-323b-5p
- hsa-miR-6842-5p
- hsa-miR-199a-5p
- hsa-miR-559
- hsa-miR-219a-2-3p
- hsa-miR-3140-3p
- hsa-miR-4446-5p
- hsa-miR-301a-5p
- hsa-miR-6868-3p
- hsa-miR-323b-3p
- hsa-miR-205-5p
- hsa-miR-4427
- hsa-miR-124-3p
- hsa-miR-6739-3p
- hsa-miR-6891-3p
- hsa-miR-2113
- hsa-miR-125b-5p
- hsa-miR-4790-5p
- hsa-miR-6885-5p
- hsa-miR-6835-5p
- hsa-miR-548d-3p
- hsa-miR-4311
- hsa-miR-3127-5p
- hsa-miR-25-3p
- hsa-miR-4315
- hsa-miR-4732-5p
- hsa-miR-5701
- hsa-miR-6754-5p
- hsa-miR-541-3p
- hsa-miR-6803-5p
- hsa-miR-143-5p
- hsa-miR-6810-3p
- hsa-miR-6752-5p
- hsa-miR-548e-5p
- hsa-miR-331-3p
- hsa-miR-888-3p
- hsa-miR-6751-5p
- hsa-miR-4326
- hsa-miR-301b-5p
- hsa-miR-670-3p
- hsa-miR-3921
- hsa-miR-4273
- hsa-miR-125a-5p
- hsa-miR-1296-5p
- hsa-miR-199b-5p
- hsa-miR-6734-3p
- hsa-miR-6507-5p
- hsa-miR-329-5p
- hsa-miR-583
- hsa-miR-6730-3p
- hsa-miR-1276
- hsa-miR-4698
- hsa-miR-3667-3p
- hsa-miR-6826-3p
- hsa-miR-7110-5p
- hsa-miR-4748
- hsa-miR-155-3p
- hsa-miR-193a-5p
- hsa-miR-3116
- hsa-miR-4464
- hsa-miR-328-5p
- hsa-miR-22-5p
- hsa-miR-4441
- hsa-miR-4653-5p
- hsa-miR-6801-3p
- hsa-miR-4790-3p
- hsa-miR-7109-5p
- hsa-miR-33a-3p
- hsa-miR-2116-5p
- hsa-miR-21-5p
- hsa-miR-593-3p
- hsa-miR-5187-3p
